Organism: Schizosaccharomyces pombe
Source: Gene Ontology annotations
Aspect: biological process
Evidence codes: IBA biological aspect of ancestor; IEA electronic annotation; IGI genetic interaction; ISS sequence or structural similarity; NAS non-traceable author statement

Genes annotated directly (11):
- spc24 (protein Spc24): involved in, NAS PMID:15728720
- duo1 (DASH complex subunit Duo1): involved in, ISS
- dis2 (type 1 serine/threonine-protein phosphatase catalytic subunit Dis2): involved in, IGI with nsk1 PMID:21965289
- ask1 (DASH complex subunit Ask1): involved in, IEA
- nuf2 (protein Nuf2): involved in, NAS PMID:15728720
- ppc89 (protein Ppc89): involved in, IBA
- ark1 (aurora kinase): involved in, IEA
- ndc80 (protein Ndc80): involved in, NAS PMID:15728720
- dad2 (DASH complex subunit Dad2): involved in, ISS; IBA
- spc25 (Ndc80 complex subunit Spc25): involved in, NAS PMID:15728720
- dad1 (DASH complex subunit Dad1): involved in, ISS

Genes annotated directly: involved in, IEA; ISS (6):
dam1, dad5, dad4, spc34, spc19, dad3

Complexes and other annotated entities (1):
- Ndc80 complex: involved in, NAS PMID:15728720

Further genes annotated to more specific terms (34):
- alp14 (microtubule polymerase alp14)
- alp7 (kinetochore-associated protein Alp7)
- bir1 (survivin Bir1)
- bub1 (protein kinase Bub1)
- bub3 (mitotic spindle checkpoint WD repeat protein Bub3)
- cnd2 (condensin complex non-SMC subunit Cnd2)
- cnp3 (centromere protein)
- csm1 (microtubule-site clamp monopolin complex subunit Csm1/Pcs1)
- dhc1 (dynein heavy chain, minus-end directed microtubule motor Dhc1)
- dis1 (TOG/XMAP215 microtubule plus end tracking polymerase Dis1)
- dlc1 (dynein light chain Dlc1)
- hht1 (histone H3 h3.1)
- hht2 (histone H3 h3.2)
- hht3 (histone H3 h3.3)
- hrk1 (haspin-like kinase Hrk1)
- klp5 (kinesin-8 family plus-end directed microtubule motor Klp5)
- klp6 (kinesin-8 family plus-end directed microtubule motor Klp6)
- klp9 (kinesin-6 family microtubule motor protein Klp9)
- mad1 (mitotic spindle checkpoint protein Mad1)
- mal3 (microtubule-binding protein Mal3)
- mde4 (microtubule-site clamp monopolin complex subunit Mde4)
- mis12 (MIS12/MIND complex Mis12)
- mis13 (MIS12/MIND complex Mis13/Dsn1)
- moa1 (meikin)
- nnf1 (MIS12/MIND complex subunit Nnf1)
- nsk1 (Clp1-interacting, microtubule plus-end binding Nsk1)
- pds5 (sister chromatid cohesion factor Pds5)
- plo1 (Polo kinase Plo1)
- rec8 (meiotic cohesin complex kleisin subunit Rec8)
- sgo1 (shugoshin Sgo1)
- sgo2 (shugoshin Sgo2)
- sos7 (protein sos7)
- spc7 (outer kinetochore KNL network protein, KNL-1 family member, blinkin, Spc7)
- swi6 (heterochromatin (HP1) family chromodomain protein Swi6)

GO term: attachment of spindle microtubules to kinetochore
The process in which spindle microtubules become physically associated with the proteins making up the kinetochore complex.
Identifier: GO:0008608
Synonyms: attachment of spindle microtubules to chromosome; kinetochore-microtubule attachment; microtubule anchoring at kinetochore; spindle chromosome attachment; spindle kinetochore attachment
Parent terms: is a cell cycle process; part of metaphase chromosome alignment
Child terms with annotated genes: sister chromatid biorientation (27); attachment of mitotic spindle microtubules to kinetochore (43); attachment of meiotic spindle microtubules to kinetochore (25)
